Gene list: SG in rostral entorhinal cortex
Species: Homo sapiens
Database: Harmonizome dataset Allen Brain Atlas Prenatal Human Brain Tissue Gene Expression Profiles
Set type: tissue
Association: gene-tissue associations by differential expression of gene across tissues
Measurement: gene expression by microarray

High expression (1643):
GLRX5 OR7A17 PLEKHG7 GYPA OR11H1 APOA5 SLC4A1 VNN1 DEFA3 ZPBP TENT5C GPR179 RHAG BPGM GYPB UGT2B17 CRX PXN AHSP NEAT1 NIPAL1 HBM HEMGN SLC22A14 MAP3K14
HBZ IFNG RTL3 SYNJ2BP CLSPN ANXA13 CYP2B7P JMJD7 SUCNR1 SERPINA11 TRPM5 BST2 HBBP1 CITED2 SLC25A37 ESF1 DCAF12 LSM6 NKG7 VNN2 CRB3 STMP1 CRIPTO ZNF701 SLC14A1
HBD PIEZO1 SLC24A1 CIRSR DORIP1 FN1 EDN3 NUDT13 TRAF3IP3 PURA MPP1 KRT1 CPN1 TAS2R1 CDC26 ADORA2A-AS1 DEFA4 CD93 UBE2H ASB9 EPB42 TRIM10 SBF1P1 TNS3 YOD1
HBA1 CDK11B DEFB135 LINC00619 ALAS2 GGT6 NFRKB FGFR1OP2 OVCH1 COL26A1 GK2 HBE1 PEX13 IFI44L FKBP7 GYPC ZNF549 TMEM92 TRIM56 PHC2 CYP1B1 HMX3 CLEC14A ACP5 VAMP5
ADAM12 PCYT1A LINC00671 ITIH2 GIMAP8 TEK COL6A2 PDZK1IP1 C1QTNF7 C1S GIMAP6 CCL14 HBB SIGLEC1 GYS2 SOCS4 CCL13 TUBB1 PAX4 TTR MRGPRF CCL2 CD3D TSR2 LILRB5
GZMA TMEM236 C16orf96 CSTA CT45A6 P2RY14 MPLKIP ANXA2R TCL1A MAN1A1 CD28 NFE2 QRFP ADIPOR1 KLF1 DMRT3 MIMS2 CYSLTR1 TCEANC2 UMPS MAPK1IP1L MTIF3 CAV3 ADGRF5P2 USP36
UGT2B11 ACP4 DPT DEFB1 CD48 CEMIP ARHGAP29 ACRBP CLIC2 COL7A1 MRC1 OSR1 EMILIN2 TLR2 B4GALT1 GBP1 SNRPEP4 FLJ44635 CARD16 IQCF6 MUSTN1 ACP1 COL5A1 RNASE1 ARSI
XIRP2 PCOLCE TSPAN32 UGT2B28 SPANXN5 CPZ SVIL UBE2D3 UBL4B ITLN1 HIC1 PTGDR UGT2B10 CTHRC1 PURB MS4A6A OMD RHD CARMN FOXF2 ADAT3 MCM5 CCL19 COL3A1 CAVIN2
DAGLB ERG AGR2 GJA1 PAPLN CDK11A LRRC8C CMAHP S100A9 COL15A1 CRTAP COL1A2 TAPT1-AS1 ADGRA2 TNFRSF14 COL12A1 ECSCR SLC47A1 SYNCRIP PHAX OLFML2A IFITM1 CD52 BLVRB C11orf40
NXPH4 RBM38 TRIM46 TBX15 EMCN CLEC2B LAMA2 PRND IRF1 TRIM41 MYL4 CXCL12 PTPRC SHROOM1 RGPD8 COL13A1 STAB1 SPTA1 UGT2B7 CD163 PLEK2 KDR GXYLT1 GIMAP7 CFH
CCN4 LOC642131 NCF2 CPD F13A1 TGFBR2 S100A4 WNT2B S100A11 CFHR3 LPAR6 RPS12 FRMD6 SRPX SIGLEC7 HBA2 PTGDS NSRP1 NFKBIB LOC729305 OGN CMBL DSP COL14A1 NAT16
HEPACAM2 S100A8 FOXC1 MS4A4A HCAR1 MARVELD3 ADGRF5 CARD17P SLC6A20 C16orf89 SLC13A4 ST6GALNAC3 U2AF1 SIAH2 FOXL2 FAM78A SLC22A6 MILR1 CES1 PTGIS POU2F2 SSC5D DAB2 TWIST1 ICAM3
BATF2 ITIH5 CTSS EGFLAM HLA-DOA GNG11 ADGRG6 LRRFIP1 CALHM5 COL1A1 OLAH GGT5 FLI1 SLC26A2 LARGE2 MTRES1 LAMB1 LGALS9 LAMC1 H19 ZNF391 FBN2 ZNF366 SHE SYNGR2
KCNE4 ABCA9 CD248 NIBAN1 CHSY1 HAO2 WNK4 B3GAT1-DT IGFBP1 TMEM64 TM4SF18 P3H3 ABCC2 CD164 SOX7 SAP18 FOS ST14 ANGPT2 ZCCHC9 SLC39A2 ALG5 KLKB1 SPTLC3 LTB
MYCT1 EPB41 ITPR3 CTSL SLC38A4 SULT1E1 COL18A1 MAP2K3 MPEG1 LPAR1 NID1 TRABD2B SLC6A13 PLD1 PDZK1 RPRD2 PLEKHM1 SIDT1 MLPH TRIM34 LYG2 ARHGAP11B PRSS21 CST7 RBP7
TNFRSF8 PIM1 JUNB NID2 ETNK1 COLEC12 RETN APLNR XAF1 SERPIND1 ITGBL1 SNED1 PROCR PGA3 PLS1 TMEM132C FCGRT DNAJB11 GJB6 PTGFR FBN1 MYOZ3 FAM20A GP1BA ARHGEF5
ITIH4 FKBP11 FGD6 AFAP1-AS1 MLKL CLEC3B SELENBP1 COL21A1 GIMAP4 ZNF436 ARHGEF35 LOXL2 PHLDB2 FOXD2 GAS2 APOL2 ASPN VWF NRROS ANXA4 HTRA3 COPZ2 IFITM3 PPP1R3B MITD1
WIPI1 GIMAP5 PGM5 FECH GOLGA6L1 ARHGAP11A IFITM2 LYL1 ZNF780B PLBD1 CTSC FOSB OLFM4 NCF1 CHCHD7 ACSM1 PEX12 IFITM4P BRS3 TNFSF10 APOBEC3F IL1R1 HFE HBQ1 HIGD1C
IQSEC3P3 EIF1 TIMD4 LUM KDELR2 WDR86-AS1 PEAR1 CWC27 APOBEC3G CFHR1 LINC00052 IGFBP4 CASP1 SLCO2B1 OLFML3 LAIR1 LRCOL1 LYVE1 ANAPC16 PDCL SCARB2 CT45A1 CTSL3P SLC15A3 C1QA
SULT1C2 ALDH1A2 SEC61G WDR5B VCF1 KCNK6 ARID4B EGR2 LY75 SIX1 TNN UNC13B EHD2 MYOF SYNPO ATP8B1 RCN3 SLC38A5 PROS1 GIMAP1 ROR1 BMP6 SRGN CCDC152 ATF3
SIT1 IL3RA CASP5 RMND5A SRPX2 FMO1 EDNRA CFB PRR25 FOLR2 GATA6 TBX3 MAX ZNF57 RIOK3 HHEX CD14 H3-5 ZBTB33 MYL9 JPH1 SYVN1 TFPI2 DIPK2B GJB2
C2 PLAC8 LRRC17 TLR4 PARD6G RHEX CAVIN1 MARCO ICAM1 CEACAM1 ASIP PDE6A SNAI2 OLFML1 UCMA AEBP1 SMCO3 MRO LACC1 ZNF326 TCP11L2 IGF2 LAMC3 CASP4 GPR34
SQOR FBXL19-AS1 MS4A15 UBXN7 OAS3 YTHDC1 RBPMS GDF15 NUPR1 BMP5 ARF6 RANBP3L CCPG1 CEP120 DOCK8-AS1 IL36A OR52H1 RPGRIP1 F2RL1 PLAC9 COA6 RHCE CFI APOL6 CMKLR1
CPA3 KCNJ13 CALML6 ECM2 GPIHBP1 TRIM64B MYO5C KLK1 CMTM7 LOC728175 GIMAP2 SH3TC2 SLAIN1 LY96 RELL1 EMP1 DUSP1 TMEM88 FABP4 LILRB2 IL15RA C3AR1 ANP32BP1 MSX1 HMGN5
TJP1 TLR6 ABCB1 RARG CBX3 ERBIN SYF2 ZFP36 F10 MTR SERTAD2 EGFL8 IL6R MEOX2 LOC401913 SMN2 OR52B4 DYNC1LI2 SRSF1 USP12 PGR FGR CTSK RAI14 PCDH12
PRELP METTL14 COBLL1 C1R SLC7A11 TPR KIAA1210 TWIST2 SLC7A5 CRIPTO3 UACA HSPA12B MGC24103 TOR4A COL4A2 RAB13 CALD1 TPRG1 SHLD1 IFI16 TCEAL5 MMRN1 PPP1R14A CP FRZB
TM4SF1 CD74 GPR18 DPM1 JAML ZNF623 LAMA1 RNASE6 FAM124B PLA1A CXCL1 SPTY2D1 FGL2 GPX8 HLA-DMB MED18 CLIC6 CHP2 LGALS9C GLT8D2 MPZL2 ARHGAP28 COL16A1 FLVCR2 HLA-J
CYBB TRIM58 MR1 MGP TPM1 PAQR6 LMX1A SCARA5 TNFAIP8 PLA2R1 FLJ43681 RPL23AP7 ROR2 GPATCH4 ATG10 CCL8 ESYT2 TGM2 HIGD1B FOXO4 UBA7 LY6K HLA-DMA ZC3H7B KRR1
F5 ARHGEF37 PRDM6 CCDC68 UPF3B HCST HMGN4 MXRA5 PAPSS2 OR4C45 GTF2A2 SLC22A3 CLDN5 ZFAND5 SESN1 CETP C1orf54 ZNF667 ZNF404 SEMA3B DRAM1 TLR7 RPIA SGCD WTAP
MED4 RUNX3 C4orf36 SMAGP NHS TMEM37 AOX1 SLC41A1 CD33 NPL RHOD FAM43A PRRX2 P3H1 ZNF264 TGFB3 ACTA2 SLC25A39 GPR171 LALBA SLC43A1 TMF1 LEAP2 PDGFRB RABGAP1L
SREK1 SLC24A2 PSME4 SNRPF FRG1BP ABCG2 OPA1 SLC2A12 DSC1 TAGLN AIF1 YEATS4 CD36 ERO1B BCL2L12 EPN3 TDP2 PAGE2 PAGE2B FUBP1 TMEM167A BCL6B PPIC SCML1 EDN1
CD209 ZNF106 ARRDC4 RAP1A YIPF4 CCR1 TNNI2 SLC25A2 SNRPB2 PDGFRL PPBP CDC42EP5 PLCL1 NPHP3 SLC4A11 PRPF39 SLC16A12 ST13 CREB3L2 ZNF823 NUCLEOLIN CD109 HLA-G CD34 GPBAR1
FKBP5 C22orf46P MAP4 RAB41 LRRC32 ADCY4 MRPL33 GPR4 KDELR3 STAT6 DERL2 HEY2 RAC2 KERA ALDH1A3 FGG HLA-DPA1 CXCL8 SYT8 GTPBP8 FBLN1 CBLL2 CARD6 IL32 NUDT16
DDR2 ADAM10 SLFN12 CYP4B1 SNRPE LUC7L3 WFDC21P CPM FMOD CYTH4 B3GNT9 FOXL1 TSNAX WDR11 ADAP2 ALOX5AP FAM107A ABCA6 TYROBP ABCC13 BNIP3L LINC00574 VPS26A TCEAL9 TNFRSF11A
RGS10 TEP1 TGFBR3 NET1 IL11RA LRRC25 GPNMB NAIP HERPUD1 CD300LF LSR LOC100130938 GUCY2F C7 IGDCC4 EVA1A PAMR1 ITGB7 CHMP1B EIF5B ANKRD50 TRIM22 WDR70 TGFBI TMEM150A
NMI MNAT1 LOC389033 CLDN11 MS4A1 ADORA2B LTBP3 NAMPT ENPP6 MTHFR GABPB2 BMP2 LEPR BOK IL4I1 SET ARL4A SMIM3 TM9SF3 GPBP1L1 CCR7 PILRB SPINK5 AHNAK XPNPEP2
LYPLAL1 LRRN4CL FLT1 PHF10 EPHB4 CD37 ITM2A LIPC MYOC PADI6 DMRTC2 SLC16A6 LOC729222 WNT6 PIK3R2 VPS13C DNASE1L3 OTUD1 CRMA C15orf40 FBLN2 ASB11 FDX1 LOC100133131 IFT54
APOL3 ICOS CD244 MS4A7 SLC20A2 EOGT ATL3 LPAR3 GJC3 KCTD10 ID3 SPP1 SAR1A LOC100131294 MYO3B IL13RA1 PXDN COLCA1 CETN3 CRIM1 ITGB2 IGSF6 OAS1 TPT1P13 PAGE5
ACVRL1 SNAP23 HPGDS MYLK PALD1 SLC16A6P1 SLC28A3 EIF1AY TIMM21 PCNP E2F2 REL CLEC4E TBX21 NUP160 RIPPLY2 GPR146 LINC02381 PAX7 MSR1 SERPINA5 HLA-DRA ACTG2 CLEC7A NLRP1
A4GALT ZNF514 FXYD5 LYSET CEACAM4 SUN3 C1QTNF12 RAB42 IL4R USHBP1 CNN2 NFYB AGAP2 FCAMR TCF7 EVA1B TNS1 FRG1 ALDH1A1 VAMP8 ANXA1 EMP3 DCDC2 SPCS3 HERC2P4
SOCS6 MARCHF5 COL4A6 ZG16B VPS29 ANKRD22 LSM8 SNX6 MOB1B CTAGE1 HECA GPX7 S1PR4 NECTIN2 PTPN11 DENND4C CST6 COL5A2 LPP ABI1 FLJ34521 CA5A SYPL1 ABCC6 DOCK8
FNDC1 MSRB3 MFAP4 LAPTM4A FAM177B DDX60 SPARC AFAP1L1 ZC3HAV1 SVBP TMEM109 TAS2R14 LY86 BST1 KIF1C MOSPD1 SMAD6 CD302 PLEK TRIM44 LMAN1 GGTA1P NUP54 SLC38A11 TDRP
NOSTRIN CDA WFIKKN2 PRPF38B GNAT2 UNC5B VOPP1 RFWD3 ITPRIPL2 PLAGL1 IRAK3 H4C11 LCE2C GADD45B TP63 HNRNPA3P1 C1orf162 ZNF174 ERLN LINC00926 FBLN5 DNAH9 BNIP2 C2CD4B SUSD3
VEGFD PLGRKT CD84 S1PR3 LAMA4 POTEI CALCRL SPX ZNF786 EIF3A SUMO2 H3-3B NDNF C9orf43 PIGA PARP12 SASH3 ACAP2 ANP32AP1 GGTLC2 PDE7A CD59 CISH CCDC191 RABGEF1
CSF1R CCND1 CCDC102A SP140 CRABP2 LST1 MGST2 HLF ATP6V1G1 TRIM38 HAVCR2 RAB27A A2M CDH5 GPR183 EYA1 MDM2 HCG26 CAV1 CHD7 ATP7B ADGRL4 LIN54 EFNB3 TIMP3
TESC OLFML2B TBXAS1 C11orf21 NPC2 SPON2 IL10RB-DT CXCL2 H3C13 TBC1D22A-AS1 PLCG2 HELZ MBOAT1 SNX2 DPPA2 P2RY8 GPR15LG FGF1 GSN OR1E1 SPATA9 PPBPP2 ERP27 TMEM87B RBM26
STK38L TBC1D10C ADAMTS1 HERC4 WNT16 C4A ARSL TPM2 RELN PTPRCAP SVEP1 ODAD4 PDCD4 STAT5A ROBO4 CREBL2 SSB DCN GMFG ADM TIPE2 L1TD1 PYROXD2 PRTG IER2
ANP32D DIP2B CD68 GAFA3 SDE2 RNF215 GBP3 PHAF1 KCNK17 TRABD2A SCGN TERF1 JRKL ANGPTL4 SAMD4A TTTY7 PDHX CTBS ANP32B MRPS14 PSMD6 LCOR PECAM1 ICAM2 LILRB3
HLA-E COL4A1 IGIP PLS3 ITK TCN2 TXNDC15 MFSD1 SSH2 GTSF1 LOC440895 ADRB1 FUT4 RUNX1-IT1 SFTA1P C9orf152 MARCHF7 PLEKHO2 LOC729839 SIPA1 C1QTNF3 ACSL5 LRG1 KBTBD7 ZNF525
DRAM2 PZP DSCR10 BAG4 COLEC11 TCIRG1 CPED1 SLC9A4 GAB2 NHLRC3 EIF1P3 MBNL3 OR12D3 TBC1D8B PF4V1 RRAS CCDC88A DEFB129 ITGA11 INSM2 AP1S2 GJD4 SLC26A7 CD2AP NCBP2
HPS3 PDLIM1 ZNF137P CLECL1 H3C15 DNAJC5B LOC440180 SH3BGRL PARD3B SLFN14 RBM18 DSC3 IRAG1 TMEM100 SERPINB3 KCNE3 TMEM14B ZNHIT6 COL4A5 FAP HAUS3 MIER3 HNRNPH1 SETP10 AQP10
ESAM GAB3 HSD17B4 PGM5-AS1 RYR1 TAMALIN LHFPL2 SEC23IP PCDH18 ZNF480 PET100 UTRN ZNF431 OXER1 RFESD CCNL1 BRAF ZMYM1 PAIP2 ACP3 RBBP5 HNRNPDL TEAD3 CD180 B3GNT8
KLK8 FAM228A FANCI ANP32CP PCP2 LSM1 SLC2A1 ST8SIA4 PTPRB SELE OR5T3 CCM2L USP16 SCARF1 TP53BP2 ABCA4 NR1H4 SFN LRTM3 PTGS1 KLRD1 HYAL1 CEP135 C6orf120 HLA-B
RAB7B SRRM1 PARP11 SNRPD1 CD19 TNFRSF1A DUX4L3 BTG2 IL10RB HTATSF1 PRRX1 POU5F2 CASP10 MYL10 ABHD14B LAYN CCDC178 CLEC9A TNS2 UTP3 EGR1 ERC2-IT1 BNC1 LIMS3 ALG6
SLC2A4 RBM47 TMC8 HNRNPH3 CDKN2AIP LINC01120 LMF2 FRAT2 PRICKLE4 KCNQ1OT1 GDF7 MTCP1 PAXIP1-AS2 CNOT4 WDR91 H4C12 ITGAL BLNK ZCCHC4 MZB1 DSE ZNF425 ATAD3B ERMN SEC61B
PTPRU LSP1 CCL5 ERH MYL5 NPM1P39 LOC441722 OCLN EGLN1 TOR1AIP1 CTSLP6 GMCL2 CD177 STX7 ITCH LINC00652 GPC3 SERPINB1 LOC441728 SLC49A3 RHBDF2 MACC1 AGK TRIM61 CASP12
VTI1A PARP4 POGLUT2 YBX3 IFI44 TAF1A OTX2 PLAAT4 XPO4 NEXN ZCCHC10 ZFP1 BTN1A1 CSAG1 SP8 FCN1 EML4 COL6A1 BMX PGF BNC2 WAC NLRP12 CASP8 RWDD1
SELENOP KIAA1328 CNPY2 MNDA PCDHGB2 BPI LUC7L2 TRPM6 RERGL RCSD1 TIE1 CILP ERAP2 LOC441454 RICTOR THSD4 LIPA LOC643438 MMP21 RBM17 IFI27 CCDC9B RBPMS2 VSTM2A MBIP
TFEC EEF1AKMT2 CALML4 HEXB ZNF296 SNAI3 PRKCA MICB TPT1P4 PCDHB18P SMC3 RNF222 SMC5 CALU LSM14A ANXA11 CRCT1 CDC7 CLEC11A EPAS1 SPPL2A SCGB3A1 PDIA5 WDR26 CX3CR1
MIR155HG ACTL6A PTPN14 SH3RF2 TMEM176B ENG ZNF37BP APOH GRK1 XYLT2 LATS2 FAXDC2 COL28A1 OSMR PIGF HBG1 LMO2 SERBP1 NGFR INTS2 NHLRC4 RUBCNL CAPN6 GBGT1 SELENOV
EDA SLFN11 RNF144B PAEP IER3IP1 KASH5 CCDC126 CXorf65 LOC100289230 SLC30A6 HDAC7 VCL IDUA GNS KLRC1 HSPBAP1 UAP1L1 AOC3 OSTC PCDHGB7 ENTPD1 MYH2 H3-4 ASB14 CLIC4
COL6A6 SLU7 C1QTNF6 SPRED3 POLE TGFBR1 RNF20 SMARCD1 ERP44 ZNF101 AFF1 LILRB1 NCOA4 LAMA3 GBP4 HDX LAT2 LOC646976 KCTD14 MGAT2 FLJ11292 MIR4453HG KCNJ2 ZNF195 NPM1
FAM13A-AS1 CBR4 FMR1NB CREBZF CIAO2A LCN9 COL6A3 ETV3 TRIM5 WIPF1 STOM STAP1 TSN H1-8 GOLGA8J CYP27B1 NLRC5 NSUN3 AOAH PLN RPS27L HNRNPM ECM1 SIGLEC11 SMCR8
ATP5PF BMP2K C20orf204 MYO1B ELF4 SOD3 ADGRD1 PLTP RGS18 PPP1R3C NFKBIZ HSD17B8 SSBP1 KTN1-AS1 PLSCR1 TLCD2 NLRC4 C1QB ESCO1 KLF17P1 DYSF PAK6 SDC1 PCSK6 CYP3A7
SLC6A4 PXYLP1 STARD13 PNRC1 DISC1 IL18 SCARNA17 APOBEC3C LOC79999 CTSE RNF122 QRFPR ANGPTL7 RAB40A ARHGAP25 TIMM9 KLF6 TRMT11 ADI1 CYTL1 LINC00689 MAMDC2 KLHL6 PCMTD2 RALBP1
POLE3 TNMD FAM162B EFNA1 SERTAD1 TGFB1 DR1 CYB561D1 SEMA3G CCNDBP1 PCDHB14 ABI3BP ITGA8 ARHGAP42 SCAF8 HNRNPA3 LOC100132306 NKX2-1
